# double-strand break repair via homologous recombination

Organism: Danio rerio
Source: ZFIN single-gene phenotypes, by affected structure or process
Aspect: biological process

The error-free repair of a double-strand break in DNA in which the broken DNA molecule is repaired using homologous sequences. A strand in the broken DNA searches for a homologous region in an intact chromosome to serve as the template for DNA synthesis. The restoration of two intact DNA molecules results in the exchange, reciprocal or nonreciprocal, of genetic material between the intact DNA molecule and the broken DNA molecule.

Genes whose perturbation gives this phenotype (3):
- lig4 (DNA ligase 4): (increased frequency) WT + MO1-lig4 ZDB-PUB-121010-28
- rad51 (RAD51 recombinase): (decreased frequency) WT + MO1-rad51 ZDB-PUB-121010-28
- tp53 (tumor protein p53): (decreased frequency) WT + MO6-tp53 ZDB-PUB-150224-18; (increased frequency) tp53<zdf1/zdf1> ZDB-PUB-150224-18; (increased frequency) WT + MO4-tp53 ZDB-PUB-150224-18

Identifier: GO:0000724
Synonyms: HDR; homologous recombinational repair; homology-directed repair; HRR; Rad51-dependent recombinational repair; Rhp51-dependent recombinational repair
Parent terms: is a recombinational repair; is a double-strand break repair
